# Acute intermittent porphyria

Organism: Homo sapiens
Source: Enrichr library DisGeNET
Set type: genes associated with a disease
Resource: https://www.disgenet.org

Genes (42):
- AIP (AHR interacting HSP90 co-chaperone)
- ALAD (aminolevulinate dehydratase)
- ALAS1 (5'-aminolevulinate synthase 1)
- ALAS2 (5'-aminolevulinate synthase 2)
- CA2 (carbonic anhydrase 2)
- CALCA (calcitonin related polypeptide alpha)
- CCR2 (C-C motif chemokine receptor 2)
- CELA1 (chymotrypsin like elastase 1)
- CFTR (CF transmembrane conductance regulator)
- CPOX (coproporphyrinogen oxidase)
- CTLA4 (cytotoxic T-lymphocyte associated protein 4)
- DPAGT1 (dolichyl-phosphate N-acetylglucosaminephosphotransferase 1)
- FCRL3 (Fc receptor like 3)
- FOXO1 (forkhead box O1)
- FOXP3 (forkhead box P3)
- GC (GC vitamin D binding protein)
- H2AX (H2A.X variant histone)
- HLA-DRB1 (major histocompatibility complex, class II, DR beta 1)
- HMBS (hydroxymethylbilane synthase)
- IFNA1 (interferon alpha 1)
- IFNA13 (interferon alpha 13)
- IL10 (interleukin 10)
- KRT20 (keratin 20)
- LINC01193 (long independently transcribed non-coding RNA 1193)
- LOC105369230
- LTA (lymphotoxin alpha)
- LTBR (lymphotoxin beta receptor)
- MS4A1 (membrane spanning 4-domains A1)
- MT-ATP8 (mitochondrially encoded ATP synthase 8)
- PPARGC1A (PPARG coactivator 1 alpha)
- PPOX (protoporphyrinogen oxidase)
- PRSS1 (serine protease 1)
- PRSS3P1 (PRSS3 pseudogene 1)
- PRSS3P2 (PRSS3 pseudogene 2)
- RAG1 (recombination activating 1)
- SCT (secretin)
- SMAD4 (SMAD family member 4)
- SPINK1 (serine peptidase inhibitor Kazal type 1)
- THY1 (Thy-1 cell surface antigen)
- TNF (tumor necrosis factor)
- TP53 (tumor protein p53)
- UROD (uroporphyrinogen decarboxylase)
